EBF4 (EBF transcription factor 4)
Homo sapiens, ChEA3 tissue library, adipose

Content: genes co-expressed with the factor in samples of this tissue

Co-expressed genes (300):
GAL3ST1 GFRA3 GABRD RPL28 KIF17 PCGF2 C8G VWA2 RNF183 TSKS EPX AC002985.3 RP11-169K16.8 CTD-2026G22.1 SPEM1 RP5-874C20.8 RPS16 WFDC9 PRRG2 C6orf118 RP3-369A17.6 MPO FCN3 PYDC1 TCN1
RBM11 NT5C3AP1 MAEL CATSPER3 ARPC4-TTLL3 VASP PTPN5 MAP7D1 RP11-1365D11.1 LYLDT1 MROH2B ZIM2 CCNP ART5 NLRP6 KRT17P5 RIBC1 CPSF4L ALDH3A1 PMF1-BGLAP TRPC3 RASAL1 AQP7P3 CANX SLC8A3
EIF1 ABLIM2 MST1R RBAK-RBAKDN APOBEC3H YWHABP2 TNNT3 YBX3 LRRC56 GYPA TTLL10 SH2D2A TBATA PKIG DHX40P1 PLEKHA4 CRACDL AC002310.11 GMDS STX4 CHURC1-FNTB CXCL13 ZDHHC1 INMT-MINDY4 SMIM5
AIRE ZNF833P RHPN1 AC074141.1 CEACAM5 CCDC120 RHOC TMIGD3 IL34 SAFB ATP6V0C AC008074.1 PSME1 SPMIP6 HSF2BP CFAP61 BATF TMEM39B PCSK4 SH2D4B SAXO4 CFAP65 BST2 MTMR14 TLE6
SDCBP KHK CD81 LY75-CD302 TESC LOC102724594 RP11-793H13.10 APOC3 WBP2 RSPO2 SKOR1 PRPH PARD6A CNNM3 SLC37A1 CCDC61 AKAP8 CD177 LAMC3 ADAM15 ADAMDEC1 LENG1 RHOA LIPT2 NYAP1
TOP1MT MYH9 IGLV8-61 P2RY2 PDZD4 REM1 LYPD3 CACNA2D2 ZBTB49 DLGAP3 GGT5 SYS1-DBNDD2 TCEA2 ETV7 MIR1199 ABC12-47964100C23.1 USP11 ABI3 PTOV1 RAP1A CCAR2 TERF2 RAD23A RALBP1 NCAPH2
TMEM176B ZMYND15 TUT1 TFEB PRCC CRIP2 TRAIP CASC3 MTCL3 S100A6 LMNTD2 MPP2 CLASRP ZSWIM5 OVGP1 DBNL CCDC62 MAT2B EPN1 CCDC9 NSMCE1 LRRC23 TYROBP SWSAP1 LMTK1
TDRD1 ELL3 CFAP57 BMX OTUD5 GOLGA8K LRSAM1 AURKC HAUS8 SF3B2 CIRBP DCAF15 DENND6B SPAG7 DRC4 TMEM219 SGF29 RADIL DDRGK1 NRAP ILKAP PPP1R14A ZMAT2 VIL1 S100A2
EFCC1 JPH1 SCNN1D ZHX1-C8orf76 ZNF622 ALKAL2 IFI27 TMEM59 WNK3 THOC6 FMNL3 LAMTOR2 NOS3 TMEM25 WSCD1 EPHA2 CHD4 RP11-578F21.6 N4BP3 SHLD1 CCDC159 PTPRN2 CEP131 CD1D ASB9
TDRD10 SERPINF2 SSRP1 AK7 GORASP2 SNRPD2 THRAP3 CCDC47 PDE4A RP11-343C2.11 KCNQ4 PDE9A C11orf52 FXYD6-FXYD2 ADCY3 RAB3IL1 SHF TFPT TLE5 TNFRSF8 PIWIL4 DNAAF11 KIF5A SPRY2 DAZAP1
ZNF707 FUBP3 CAND2 AGMO SPI1 SHROOM2 COLEC11 TAC1 PLCG1 FBF1 KRABD3 NAE1 CES4A CIZ1 RPGR CDKN3 TSPAN1 LHPP SPEF1 CATSPER2P1 FUZ ARHGAP33 CXXC1 SIPA1 DHRS13
ZNF775 NECTIN2 NRG2 CCDC163 MAGOH ARHGEF25 ARHGEF19 TMEM51 TMEM40 ANP32B ZNF467 LMF2 OIP5 IL12RB2 RTN2 RFX1 BAIAP2L2 MAPKAPK2 ADGRF2P ZNF764 NT5M PPP1R12C SLC6A2 AGFG2 CD244
